Organism: Gallus gallus
Source: Gene Ontology annotations
Aspect: biological process
Evidence codes: IEA electronic annotation

Genes annotated directly (1):
- IQUB (IQ motif and ubiquitin domain containing): involved in, IEA

GO term: mating
The pairwise union of individuals for the purpose of sexual reproduction, ultimately resulting in the formation of zygotes.
Identifier: GO:0007618
Parent terms: is a multi-organism reproductive process; part of sexual reproduction
